# GOBP_NEGATIVE_REGULATION_OF_LEUKOCYTE_CELL_CELL_ADHESION

Organism: Mus musculus
Source: MSigDB 2026.2.Mm, GO biological process

negative regulation of leukocyte cell-cell adhesion

Members (161):
Adam8, Adora2a, Adtrp, Akt1, Anxa1, Arg1, Arg2, Ascl2, Ass1, Bcl6, Bmp4, Btla, Btn2a2, Casp3, Cbfb, Cbl, Cblb, Ccl21a, Ccl21b, Ccl25, Ccl28, Cd24a, Cd274, Cd276, Cd300a,
Cd44, Cd69, Cd74, Cd80, Cd86, Cdkn2a, Ceacam1, Cebpb, Clec4g, Crtam, Csk, Ctla4, Ctsg, Cxcl12, Dapl1, Dlg1, Dlg5, Dtx1, Dusp22, Dusp3, Erbb2, Fbxo38, Fgl1, Fgl2, Foxj1,
Foxp3, Fyn, Gimap3, Gimap5, Gli3, Glmn, Gnrh1, Gpnmb, Gstp1, H2-Aa, Havcr2, Hfe, Hlx, Hmgb1, Hspb1, Ido1, Ifnb1, Ihh, Il2, Il20rb, Il2ra, Il4, Il4i1, Il4ra, Ildr2,
Irf1, Itch, Jak3, Klf4, Klhl22, Lag3, Laptm5, Lax1, Lgals1, Lgals3, Lgals9, Loxl3, Lrrc32, Mad1l1, Mapk3, Marchf7, Mdk, Mia3, Ndfip1, Nfkbid, Nrarp, Pag1, Pawr, Pdcd1, Pdcd1lg2,
Pde5a, Peli1, Pf4, Pla2g2d, Pla2g2f, Pla2g5, Ppara, Prdx2, Prkaa1, Prkar1a, Prnp, Ptpn11, Ptpn2, Ptpn22, Ptpn6, Rag2, Rc3h1, Rc3h2, Ripor2, Runx1, Runx3, Scgb1a1, Scrib, Sdc4, Sell,
Sftpd, Shh, Skint2, Slc4a2, Slfn1, Smad7, Socs1, Socs5, Socs6, Spn, Stat5a, Tarm1, Tbx21, Tgfb1, Tigit, Tmem131l, Tnfaip8l2, Tnfrsf14, Tnfrsf21, Tnfsf18, Tnfsf4, Twsg1, Ufl1, Usp5, Vsig4,
Vsir, Vtcn1, Wnk1, Xcl1, Ywhag, Zbtb7b, Zc3h12a, Zc3h12d, Zc3h8, Zfp35, Zfp608

Exact source: GO:1903038
